Organism: Drosophila melanogaster
Source: Gene Ontology annotations
Aspect: molecular function
Evidence codes: IBA biological aspect of ancestor; IEA electronic annotation

Genes annotated directly (1):
- Pur-alpha (Purine-rich binding protein-alpha): enables, IEA; IBA

GO term: purine-rich negative regulatory element binding
Binding to a 30-bp purine-rich negative regulatory element; the best characterized such element is found in the first intronic region of the rat cardiac alpha-myosin heavy chain gene, and contains two palindromic high-affinity Ets-binding sites (CTTCCCTGGAAG). The presence of this element restricts expression of the gene containing it to cardiac myocytes.
Identifier: GO:0032422
Parent terms: is a transcription cis-regulatory region binding
